Organism: Gallus gallus
Source: Gene Ontology annotations
Aspect: biological process
Evidence codes: IEA electronic annotation

Genes annotated directly (1):
- XRCC4 (X-ray repair cross complementing 4): involved in, IEA

GO term: DNA double-strand break attachment to nuclear envelope
A process in which the DNA double-strand breaks are attached to the inner surface of the nuclear envelope proximal to the spindle pole body, or iMTOCs.
Identifier: GO:1990683
Parent terms: is a chromosome attachment to the nuclear envelope
